# AC005094.2

Organism: Homo sapiens
Source: miEAA, NPInter precursor

microRNAs (2):
hsa-mir-181c hsa-mir-181d
